Organism: Nakaseomyces glabratus CBS 138
Source: Gene Ontology annotations
Aspect: biological process
Evidence codes: IEA electronic annotation

Genes annotated directly (2):
- CAGL0K01815g: acts upstream of or within, IEA
- CAGL0E04576g: acts upstream of or within, IEA

GO term: positive regulation of DNA repair
Any process that activates or increases the frequency, rate or extent of DNA repair.
Identifier: GO:0045739
Synonyms: up regulation of DNA repair; up-regulation of DNA repair; upregulation of DNA repair
Parent terms: is a regulation of DNA repair; is a positive regulation of response to stimulus; is a positive regulation of DNA metabolic process
Regulates: positively regulates DNA repair
